L-cystine transport
Macaca mulatta, Gene Ontology annotations

The directed movement of L-cystine (also known as dicysteine) into, out of or within a cell, or between cells, by means of some agent such as a transporter or pore.

Identifier: GO:0015811
Parent terms: is a sulfur amino acid transport; is a neutral amino acid transport; is a L-amino acid transport; is a modified amino acid transport
Aspect: biological process
Evidence codes: IBA biological aspect of ancestor; IEA electronic annotation

Genes annotated directly (1):
- SLC7A9 (solute carrier family 7 member 9): involved in, IEA; IBA

Genes annotated directly: involved in, IEA (4):
CTNS SLC1A4 SLC3A1 SLC7A11
